vacuolar membrane (GO:0005774)
Mus musculus, miEAA, GO Annotations indirect mature

microRNAs (26):
mmu-miR-363-5p mmu-miR-342-3p mmu-miR-377-3p mmu-miR-664-3p mmu-miR-26a-5p mmu-miR-3473c mmu-miR-30e-5p mmu-miR-136-5p mmu-miR-804 mmu-miR-17-5p mmu-miR-451a mmu-miR-759 mmu-miR-5135 mmu-miR-24-3p mmu-miR-139-5p mmu-miR-665-3p mmu-miR-19b-3p mmu-miR-3082-5p mmu-miR-3089-5p mmu-miR-1195 mmu-miR-1199-5p mmu-miR-544-5p mmu-miR-3470a mmu-miR-876-5p mmu-miR-343
mmu-miR-669e-5p
